Aortic Aneurysm Abdominal
Homo sapiens, miEAA, MNDR precursor

microRNAs (12):
- hsa-mir-663a
- hsa-mir-371a
- hsa-mir-451a
- hsa-mir-1972-1
- hsa-mir-151a
- hsa-mir-1184-1
- hsa-mir-509-1
- hsa-mir-664a
- hsa-mir-124-3
- hsa-mir-486-1
- hsa-mir-124-2
- hsa-mir-203a
